Organism: Mus musculus
Source: Mouse Genome Informatics, Mammalian Phenotype annotations of single-gene genotypes

Genes whose perturbation gives this phenotype (3):
- Efnb1 (ephrin B1): Efnb1<tm1.1Sor>/Efnb1<+> PMID:19515977; Efnb1<tm1.1Sor>/Efnb1<+> PMID:16968134
- Hdac8 (histone deacetylase 8): Hdac8<tm1.2Eno>/Y PMID:19605684; Hdac8<tm1.2Eno>/Hdac8<tm1.2Eno> PMID:19605684; Hdac8<tm1.2Eno>/Hdac8<+> PMID:19605684
- Msx2 (msh homeobox 2): Msx2<tm1Rilm>/Msx2<tm1Rilm> PMID:10742104; Msx2<tm1Rilm>/Msx2<+> PMID:14597577

Phenotype: frontal bone foramen
presence of a hole in the bone forming the forehead and roof of the eye orbit
Identifier: MP:0004378
Synonyms: frontal bone hole; hole in frontal bone
Parent terms: is a abnormal frontal bone morphology
